Gene-disease associations from all sources, text mining included, DisGeNET
Organism: Homo sapiens

Pilocytic astrocytoma of cerebellum: BRAF, IDH1, KRT75, PNKP
Pilomatrix carcinoma of skin: SMUG1, LEF1
Pilonidal Cyst: WNT7A
Pinched nasal tip: LMNA, ZMPSTE24
Pineal gland dysfunction: EEF2
Pineal parenchymal tumor of intermediate differentiation: EGFR
Pineocytoma: ASMT, INSM1, TPH1, NEUROD4
Pinguecula: LDLR
Pink urine: UROS
Pinprick Sensation Diminished: CSF3, TTPA
Pinta: TRIO
Pisa syndrome: ACHE, EEF1A2, LRP2, MCF2L
Pit of optic disc: PTGDS
Pits of palms and soles: PTCH1
Pitt Hopkins-like syndrome: CNTNAP2
Pitt-Hopkins-Like Syndrome 1: CNTNAP2
Pitting edema: DPP4
Pituitary Apoplexy: CRH, HMGB1, PRL
Pituitary Dwarfism Type 3: PROP1
Pituitary Gland Blastoma: DICER1
Pituitary Hormone Deficiency, Combined, 3: LHX3
Pituitary anomalies: NFKB2
Pituitary enlargement: PROP1
Pituitary hormone deficiency: KCNQ1, TCF7L1
Pituitary macroadenoma: GH1, POMC, SST
Pityriasis Lichenoides: MMP12, FOXP3
Pityriasis Lichenoides et Varioliformis Acuta: TNFRSF8, TRBV20OR9-2, THBS1, TIA1
Pityriasis Rosea: HLA-B, HLA-C, HLA-DQB1, VIP, IL22
Placenta Accreta: TEK
Placenta, Retained: BMPR2, GPX1, HOXD13
Placental Malformation: ABCA1, DDX11
Placental aromatase deficiency: CYP19A1
Placental dysplasia: VEGFD, VEGFA, MIR210
Placentitis (disorder): PGR, HMGB1, PLG
Plagiocephaly, Nonsynostotic: FGFR2, FGFR3
Plague: IL17A, ODC1, CCR5, FPR1
Plague, Septicemic: CCR5, MYD88, TLR7
Plantar Lipomatosis, Unusual Facies, and Developmental Delay: TBL1XR1, HTC2
Plantar Ulcer: ALB, CRP
Plantar crease between first and second toes: CREBBP, EP300
